Rapidly Progressive Dementia
Homo sapiens, Harmonizome dataset DisGeNET Gene-Disease Associations

Link: https://www.disgenet.org/browser/0/1/0/C1847651
Set type: disease
Association: gene-disease associations curated from genetic association studies
Measurement: genetic association by data aggregation from genome-wide association and other genetic association studies

Genes (9):
NEFL, LGI1, CSF2, C9orf72, PRNP, LAMC2, MAPT, VCP, CSF1R
